# increased duration of protein localization to telomere during mitotic anaphase B

Organism: Schizosaccharomyces pombe
Source: PomBase single-locus phenotype annotations

A cell phenotype observed in the vegetative growth phase of the life cycle in which the duration of localization of a protein to the telomere of a chromosome is longer than normal during anaphase B of mitosis.

Genes whose perturbation gives this phenotype (1):
- ark1 (aurora kinase): ark1-as3 (amino_acid_mutation, Not assayed or wild type, microscopy) PMID:25778919

Identifier: FYPO:0006285
Synonyms: increased duration of protein localisation to telomere during mitotic anaphase B; increased duration of protein localization to chromosome, telomeric region during mitotic anaphase B; increased duration of protein localization to telomere during anaphase B during vegetative growth; increased duration of protein localization to telomere during anaphase B of mitotic cell cycle; increased duration of protein localization to telomeric region during mitotic anaphase B; prolonged protein localization to telomere during mitotic anaphase B
Parent terms: is a increased duration of protein localization to telomere
